calyx of larval mushroom body
Drosophila melanogaster, Alliance of Genome Resources curated wild-type expression

Calyx of the larval mushroom body. It contains dendrites of the larval Kenyon cells (Masuda-Nakagawa et al., 2009; Saumweber et al., 2018). It is organized into around 34 glomeruli, each innervated by a single projection neuron (Masuda-Nakagawa et al., 2009).

Identifier: FBbt:00007191
Synonyms: larval calyx; MB-C
Parent terms: is a mushroom body calyx; part of embryonic/larval mushroom body
Child terms with annotated genes: larval mushroom body calyx glomerulus (5)

Genes expressed here (13):
- ab (abrupt): (third instar larval stage, immunohistochemistry) PMID:23160410
- Atg1 (Autophagy-related 1): (third instar larval stage, immunohistochemistry) PMID:21589871
- brp (bruchpilot): (second instar larval stage, immunohistochemistry) PMID:21715635; (third instar larval stage, immunohistochemistry) PMID:21715635; 2 more
- CadN (Cadherin-N): (first instar larval stage, immunohistochemistry) PMID:23658195; (third instar larval stage, immunohistochemistry) PMID:23658195
- dlg1 (discs large 1): (third instar larval stage, immunohistochemistry) PMID:18501681
- dnc (dunce): (larval stage, in situ reporter) PMID:16357192
- Eaat2 (Excitatory amino acid transporter 2): (third instar larval stage, in situ reporter) PMID:21484805
- ey (eyeless): (first instar larval stage, immunohistochemistry) PMID:27455861
- Nrg (Neuroglian): (first instar larval stage, immunohistochemistry) PMID:23658195
- Prosap (prosap): (third instar larval stage, immunohistochemistry) PMID:29074576
- prt (portabella): (third instar larval stage, immunohistochemistry) PMID:22017990
- RhoGAP100F (Rho GTPase activating protein at 100F): (larval stage, immunohistochemistry) PMID:21715635
- Tdc2 (Tyrosine decarboxylase 2): (third instar larval stage, in situ reporter) PMID:18205208; (third instar larval stage, in situ reporter) PMID:24752702

Further genes annotated to more specific terms (5):
DIP-epsilon Fkbp14 Moe Myo31DF sfl
